Transcription factor: ZNF90 (zinc finger protein 90)
Species: Homo sapiens
Database: ChEA3 tissue library, upper GI
Content: genes co-expressed with the factor in samples of this tissue

Co-expressed genes (300):
RP11-486M3.3, RPS26P47, YIPF7, NAGS, RPL21P108, RPS26P3, HMGB1P20, RP11-83M16.3, RP11-301M17.1, TUT1, SMG9, ATP6V0E2, NAA16, MTCO2P19, C1D, RP11-211A18.2, MST1L, MESD, CYP2C9, TEX35, RP11-390K5.1, CXADR, RP11-162A23.5, ARHGAP42P4, MASTL,
NCR1, MTND1P22, ZNF648, DNPEP, ZNF433, RP11-26H16.1, RPL21P135, ARMCX7P, RP11-157F20.1, RNF135, GU182357.5, STARP1, RP11-598D12.5, H2AC3P, MTND4LP21, VN1R68P, LYPLA2P3, RP11-341G2.3, CH507-254M2.5, CTD-2020P22.1, DEFB125, GS1-383H3.6, RP11-432M8.14, RP11-656A10.1, CT47A7,
IGLJ5, AC005741.2, AC010525.5, CH507-254M2.6, LL22NC03-23C6.12, LLNLF-191E4.2, MTCO1P35, OR51A2, OR8K4P, RP1-138A5.2, RP11-591L14.2, RPL31P13, CRIPTOP2, USP9YP11, KRTAP26-1, AC023274.6, SLC9A3P1, CTD-2206N4.1, FAM166AP5, FXYD6P3, IGLV3-17, LA16C-4G1.4, OR5M8, RP11-182E14.1, RP11-32D4.1,
RP11-360K13.2, RP11-443C10.3, RP11-548K12.11, RP11-666O2.1, RP11-762J3.1, RP11-983C2.1, CTD-2367A17.1, RP6-166C19.14, OR51L1, RP11-163O19.11, CTD-2564P9.3, RP1-90J4.2, RP11-1113L8.2, TUBB4BP1, BRK1P2, IL6RP1, LCE1D, MOS, OR51D1, RP11-291O7.1, RP11-3L10.2, RP11-775A1.2, RP13-60P5.2, SUMO2P5, TRBV6-9,
WBP1LP3, WBP1LP7, OR2AS2P, RP1-56K13.6, RP11-286H14.1, RP11-468N14.1, AB019438.66, ABC8-43014700C16.1, ABC9-43961700F1.1, ABHD17AP7, ABHD17AP8, AC002486.3, AC004386.3, AC005042.1, AC005609.2, AC006328.1, AC006335.10, AC006335.6, AC006366.3, AC006499.9, AC006989.2, AC007064.29, AC007274.5, AC007322.3, AC007322.5,
AC007742.3, AC007967.2, AC008622.1, AC008641.1, AC008984.5, AC009121.1, LINC03052, AC009892.2, AC010086.5, AC010141.1, AC010141.4, AC010141.8, AC010518.2, AC010518.3, AC011380.1, AC012005.2, AC012363.1, AC013269.5, AC016734.1, AC018902.1, AC022210.1, AC023274.4, AC024361.1, AC026449.1, AC027124.3,
AC055866.1, AC062016.1, AC069499.1, AC073130.2, AC073987.2, AC074033.1, AC078974.2, AC080002.1, AC083939.1, AC091069.1, AC091304.1, AC092628.3, AC097499.2, AC098784.1, AC103563.6, AC104581.1, AC105009.1, AC107399.1, AC126407.1, AC133104.2, AC137527.2, AC137675.1, AC151960.1, AC226150.3, AE000659.41,
AF196972.10, AF228730.5, AKIRIN2P1, AL049872.1, AL135842.1, AL138751.1, AL158839.1, AL162151.3, AL162426.1, AL356135.1, AL645922.1, AP000244.11, AP000350.8, AP000358.5, AP000435.3, AP000457.2, AP000859.4, AP001506.1, AP001888.1, AP006288.1, APOBEC3AP1, ARL2BPP10, B3GNT2P1, B3GNTL1P2, BNIP3P2,
BNIP3P6, BOD1P2, BPY2DP, XTBD1P1, XTBD1P2, XTBD1P3, CDY15P, CDY17P, CDY19P, CDY1B, CDY20P, CDY2B, CDY8P, CH17-184J24.2, CH17-184J24.3, CH17-184J24.4, CH17-212P11.6, CH17-219N22.1, CH17-220P3.1, CH17-220P3.2, CH17-220P3.3, CH17-223I5.10, CH17-223I5.7, CHEK2P4, CHEK2P5,
CNN2P11, COX17P1, CR753845.1, CR759815.1, CR847794.1, CRIP1P1, CRYGGP, CSTP2, CT47A1, CT47A10, CT47A2, CT47A3, CT47A4, CT47A5, CT47A8, CT47A9, CTC-233O10.1, CTC-360J11.6, CTC-457E21.7, CTD-2008P7.7, CTD-2011G17.1, CTD-2031P19.4, CTD-2132H18.3, CTD-2132H18.5, CTD-2151A2.2,
CTD-2194M22.1, CTD-2197M16.1, CTD-2200P10.3, CTD-2331H12.9, CTD-2335L22.6, CTD-2351A8.1, CTD-2358C21.2, CTD-2579N5.4, CTD-3073N11.7, CTD-3187F8.7, CTD-3216D2.4, CXorf51A, CYCSP27, CYCSP30, CYCSP42, CYCSP44, CYP2A7P1, CYP2C56P, CYP2C59P, CYP3A137P, CYP4F36P, DASS-23B5.2, DASS-397D15.4, DASS-397D15.5, DDX39BP1,
DEFA11P, DEFA7P, DEFB108C, DEFB115, DEFB116, DLGAP5P1, DNAJC19P2, DBET, E2F6P2, EIF4A3P1, FABP12P1, FAM166AP10, FAM197Y1P, FAM8A5P, FAM90A21P, FGFR1OP2P1, FGFR3P1, FTH1P9, FTLP13, FTLP16, GAGE12C, GAGE12D, GAGE12H, GAPDHP17, GAPDHP53
